Organism: Homo sapiens
Source: Enrichr library Orphanet Augmented 2021
Set type: genes associated with a disease
Resource: http://www.orphadata.org/

Genes (102):
ACAT1, AIFM1, ALDH9A1, ALG5, ARL1, ATP5F1C, ATP5MC3, ATP5MK, ATP5PF, ATP5PO, ATRAID, C1orf53, COQ3, COQ5, COX5A, COX7A2, COX7C, COXFA4, DLD, DNAJC19, ECHS1, ESD, ETFA, FH, GCSH,
GHITM, GLO1, GOT1, HADH, HADHB, HIBADH, HINT2, KGD4, LACTB2, MAIP1, MCEE, MDH1, METTL5, MIPEP, MMADHC, MMUT, MOCS2, MORN2, MRPL1, MRPL13, MRPL15, MRPL24, MRPL33, MRPL39, MRPL40,
MRPL45, MRPL47, MRPL51, MRPL58, MRPS35, MTCH2, MTX2, NAA20, NDUFA1, NDUFA12, NDUFA8, NDUFAB1, NDUFAF2, NDUFB3, NDUFB4, NDUFC1, NDUFS3, NDUFS4, NDUFV2, NFU1, PAIP1, PCBD1, PDSS2, PEX7, PHYH,
POMP, PRDX3, PRDX4, PSMC2, PXMP2, RDH14, RIDA, RTN4IP1, SCP2, SDHB, SFXN4, SMIM19, SMIM20, SMIM30, SOD1, SUCLA2, SUCLG1, SUCLG2, TIMM23, TIMMDC1, TMEM126A, TMEM14C, UQCRC2, UQCRFS1, UQCRQ,
VDAC1, ZCRB1

Gene set: Refsum disease ORPHA:773
